Gene set: PMC7581496 F8
Species: Homo sapiens
Database: Enrichr library PFOCR Pathways 2023
Study: PMC7581496
Set type: genes read from a pathway figure of a published paper
Resource: https://pfocr.wikipathways.org/

Genes (12):
- CCN1 (cellular communication network factor 1)
- CCN2 (cellular communication network factor 2)
- CDC42 (cell division cycle 42)
- FGF18 (fibroblast growth factor 18)
- FGFR2 (fibroblast growth factor receptor 2)
- GRB2 (growth factor receptor bound protein 2)
- JUN (Jun proto-oncogene, AP-1 transcription factor subunit)
- LATS1 (large tumor suppressor kinase 1)
- LATS2 (large tumor suppressor kinase 2)
- MST1 (macrophage stimulating 1)
- MYC (MYC proto-oncogene, bHLH transcription factor)
- YAP1 (Yes1 associated transcriptional regulator)
